positive regulation of TORC1 signaling
Dictyostelium discoideum, Gene Ontology annotations

Any process that activates or increases the frequency, rate or extent of TORC1 signaling.

Identifier: GO:1904263
Synonyms: positive regulation of TORC1 signal transduction; up regulation of TORC1 signal transduction; up regulation of TORC1 signaling; up-regulation of TORC1 signal transduction; up-regulation of TORC1 signaling; upregulation of TORC1 signal transduction
Parent terms: is a positive regulation of TOR signaling; is a regulation of TORC1 signaling
Regulates: positively regulates TORC1 signaling
Aspect: biological process
Evidence codes: IBA biological aspect of ancestor; IEA electronic annotation

Genes annotated directly (1):
- ragC (Ras-related GTP-binding protein): involved in, IBA; IEA

Genes annotated directly: involved in, IBA (10):
DDB_G0304683, DDB_G0277257, DDB_G0292056, DDB_G0274833, mapbpip, ragA, DDB_G0280247, DDB_G0283567, wdr24, DDB_G0281111
